decreased galactose level in glycoprotein glycan
Schizosaccharomyces pombe, PomBase single-locus phenotype annotations

A phenotype in which the glycan moiety of a glycoprotein contains a lower amount of galactose residues than normal. In wild-type cells, glycoprotein glycans contain mannose and galactose residues in a 1:1.2 ratio, and the galactose residues are connected by alpha-1,2 linkages.

Identifier: FYPO:0003354
Synonyms: decreased level of alpha 1,2-linked galactose residues in glycoprotein glycan; reduced galactose level in glycoprotein glycan
Parent terms: is a abnormal glycoprotein glycan structure
Child terms with annotated genes: decreased galactose level in cell surface glycoprotein glycan (2)

Genes whose perturbation gives this phenotype (6):
- alg11 (GDP-Man:Man3GlcNAc2-PP-Dol alpha-1,2-mannosyltransferase Alg11): gmd3- (unknown, Not assayed or wild type, Substance quantification) PMID:11015724
- gma12 (Golgi alpha-1,2-galactosyltransferase Gma12): gma12delta (deletion, Other) PMID:21098516
- gmh2 (alpha-1,2-galactosyltransferase Gmh2): gmh2delta (deletion, Other) PMID:21098516
- gmh3 (alpha-1,2-galactosyltransferase Gmh3): gmh3delta (deletion, Other) PMID:21098516
- gmh6 (alpha-1,2-galactosyltransferase): gmh6delta (deletion, Other) PMID:21098516
- gms1 (Golgi UDP-galactose transmembrane transporter Gms1): gms1delta (deletion, Other) PMID:21098516; gms1- (unknown, Not assayed or wild type, Other) PMID:8782411
